Disulfidptosis drivers, FerrDb: gene and evidence
Organism: Homo sapiens

FLNA: Together, our data suggest that SLC7A11high-mediated cystine uptake, when combined with glucose starvation, induces severe disulfide stress, which subsequently promotes aberrant disulfide bonding in actin cytoskeleton proteins in an ROS-independent manner [FLNA promotes Disulfidptosis; deduced; PMID 36747082]
FLNB: Together, our data suggest that SLC7A11high-mediated cystine uptake, when combined with glucose starvation, induces severe disulfide stress, which subsequently promotes aberrant disulfide bonding in actin cytoskeleton proteins in an ROS-independent manner [FLNB promotes Disulfidptosis; deduced; PMID 36747082]
MYH9: Together, our data suggest that SLC7A11high-mediated cystine uptake, when combined with glucose starvation, induces severe disulfide stress, which subsequently promotes aberrant disulfide bonding in actin cytoskeleton proteins in an ROS-independent manner [MYH9 promotes Disulfidptosis; deduced; PMID 36747082]
TLN1: Together, our data suggest that SLC7A11high-mediated cystine uptake, when combined with glucose starvation, induces severe disulfide stress, which subsequently promotes aberrant disulfide bonding in actin cytoskeleton proteins in an ROS-independent manner [TLN1 promotes Disulfidptosis; deduced; PMID 36747082]
DBN1: Together, our data suggest that SLC7A11high-mediated cystine uptake, when combined with glucose starvation, induces severe disulfide stress, which subsequently promotes aberrant disulfide bonding in actin cytoskeleton proteins in an ROS-independent manner [DBN1 promotes Disulfidptosis; deduced; PMID 36747082]
ACTA1: Together, our data suggest that SLC7A11high-mediated cystine uptake, when combined with glucose starvation, induces severe disulfide stress, which subsequently promotes aberrant disulfide bonding in actin cytoskeleton proteins in an ROS-independent manner [ACTA1 promotes Disulfidptosis; deduced; PMID 36747082]
ACTA2: Together, our data suggest that SLC7A11high-mediated cystine uptake, when combined with glucose starvation, induces severe disulfide stress, which subsequently promotes aberrant disulfide bonding in actin cytoskeleton proteins in an ROS-independent manner [ACTA2 promotes Disulfidptosis; deduced; PMID 36747082]
ACTB: Together, our data suggest that SLC7A11high-mediated cystine uptake, when combined with glucose starvation, induces severe disulfide stress, which subsequently promotes aberrant disulfide bonding in actin cytoskeleton proteins in an ROS-independent manner [ACTB promotes Disulfidptosis; deduced; PMID 36747082]
ACTBL2: Together, our data suggest that SLC7A11high-mediated cystine uptake, when combined with glucose starvation, induces severe disulfide stress, which subsequently promotes aberrant disulfide bonding in actin cytoskeleton proteins in an ROS-independent manner [ACTBL2 promotes Disulfidptosis; deduced; PMID 36747082]
ACTC1: Together, our data suggest that SLC7A11high-mediated cystine uptake, when combined with glucose starvation, induces severe disulfide stress, which subsequently promotes aberrant disulfide bonding in actin cytoskeleton proteins in an ROS-independent manner [ACTC1 promotes Disulfidptosis; deduced; PMID 36747082]
ACTG1: Together, our data suggest that SLC7A11high-mediated cystine uptake, when combined with glucose starvation, induces severe disulfide stress, which subsequently promotes aberrant disulfide bonding in actin cytoskeleton proteins in an ROS-independent manner [ACTG1 promotes Disulfidptosis; deduced; PMID 36747082]
ACTG2: Together, our data suggest that SLC7A11high-mediated cystine uptake, when combined with glucose starvation, induces severe disulfide stress, which subsequently promotes aberrant disulfide bonding in actin cytoskeleton proteins in an ROS-independent manner [ACTG2 promotes Disulfidptosis; deduced; PMID 36747082]
MYH10: Together, our data suggest that SLC7A11high-mediated cystine uptake, when combined with glucose starvation, induces severe disulfide stress, which subsequently promotes aberrant disulfide bonding in actin cytoskeleton proteins in an ROS-independent manner [MYH10 promotes Disulfidptosis; deduced; PMID 36747082]
NCKAP1: NCKAP1 deletion by CRISPR–Cas9 indeed attenuated disulfidptosis in UMRC6 cells, although the cell death suppression effect by NCKAP1 deficiency was not as potent as that by SLC7A11 deletion (Fig. 5b,c). Conversely, NCKAP1 overexpression promoted disulfidptosis in UMRC6 cells (Fig. 5i,j) [NCKAP1 promotes WAVE-2, NCKAP1 promotes CYFIP1, NCKAP1 promotes Abi2, NCKAP1 promotes HSPC300, WAVE-2 promotes Disulfidptosis, CYFIP1 promotes Disulfidptosis, Abi2 promotes Disulfidptosis, HSPC300 promotes Disulfidptosis; validated; PMID 36747082]
RPN1: RPN1 knockdown rendered UMRC6 cells more resistant to disulfidptosis (Extended Data Fig. 7b,c), although the underlying mechanism remained unclear [RPN1 promotes Disulfidptosis; validated; PMID 36747082]
SLC3A2: In our screening we were mostly interested in suppressor hits, as they represent genes that are required for disulfidptosis [SLC3A2 promotes Disulfidptosis; screened; PMID 36747082]
SLC7A11: In our screening we were mostly interested in suppressor hits, as they represent genes that are required for disulfidptosis [SLC7A11 promotes Disulfidptosis; screened; PMID 36747082] SLC7A11-mediated cystine uptake and subsequent cystine reduction to cysteine in pre-OCs promotes the stress of cellular disulphide metabolism [SLC7A11 promotes Disulfidptosis; deduced; PMID 37148740] Since the withdrawal of cystine or inhibition of SLC7A11 also significantly suppressed glucose deprivation‐induced disulfidptosis (Figure 1N,O; Figure S1L,M, Supporting Information), it prompted us to study the role of p38 in disulfidptosis regulation [SLC7A11 promotes Disulfidptosis; validated; PMID 39739602] In addition, erastin, a selective inhibitor of SLC7A11 that is able to block SLC7A11-mediated cystine uptake, also saved UMRC6-EV and -C91A cells from disulfidptosis upon glucose starvation [SLC7A11 promotes Disulfidptosis; deduced; PMID 39266549] HMOX1 and SLC7A11 Are Upregulated to Promote Ferroptosis and Disulfidptosis, Respectively, through the Inhibition of PPARγ [SLC7A11 promotes Disulfidptosis; deduced; PMID 38786003] Our results showed that GH sensitized HCC cells to disulfidptosis, which could be blocked by SLC7A11 knockdown [SLC7A11 promotes Disulfidptosis; validated; PMID 39840687]
WASF2: Similarly, deletion of these other components in the WRC also suppressed disulfidptosis (Fig. 5l,m and Extended Data Fig. 7q,r) [WASF2 promotes Disulfidptosis; validated; PMID 36747082]
CYFIP1: Similarly, deletion of these other components in the WRC also suppressed disulfidptosis (Fig. 5l,m and Extended Data Fig. 7q,r) [CYFIP1 promotes Disulfidptosis; validated; PMID 36747082]
ABI2: Similarly, deletion of these other components in the WRC also suppressed disulfidptosis (Fig. 5l,m and Extended Data Fig. 7q,r) [ABI2 promotes Disulfidptosis; validated; PMID 36747082]
BRK1: Similarly, deletion of these other components in the WRC also suppressed disulfidptosis (Fig. 5l,m and Extended Data Fig. 7q,r) [BRK1 promotes Disulfidptosis; validated; PMID 36747082]
RAC1: We further showed that overexpression of the constitutively active form of Rac1 (the Rac1-Q61L mutant) promoted lamellipodia formation and disulfidptosis in SLC7A11high cells but not in their NCKAP1-KO counterparts (Fig. 5p–t and Extended Data Fig. 7v–y) [RAC1 promotes Disulfidptosis; validated; PMID 36747082]
CTNNB1: Reduced TMEM105 inhibited tumor progression and enhanced disulfidptosis by β-catenin in pancreatic cancer [CTNNB1 promotes Disulfidptosis; deduced; PMID 40083702]
MAPK14: Notably, the p38 inhibitor SB203580, which suppressed glucose starvation‐induced p38 phosphorylation, successfully inhibited disulfidptosis and prevented migration retardation of Drebrin in SLC7A11‐high tumor cells in the absence of glucose。 [MAPK14 promotes Disulfidptosis; deduced; PMID 39739602]
NFE2L2: The results indicated that GH sensitized wild‐type HCC cells to glucose starvation‐induced disulfidptosis, which could be totally suppressed by NRF2 knockout [NFE2L2 promotes SLC7A11, SLC7A11 promotes Disulfidptosis; validated; PMID 39840687]
